Organism: Mus musculus
Source: Gene Ontology annotations
Aspect: biological process
Evidence codes: IEA electronic annotation; ISO sequence orthology

Genes annotated directly (3):
- Pyroxd1 (pyridine nucleotide-disulphide oxidoreductase domain 1): involved in, IEA; ISO
- Zbtb8os (zinc finger and BTB domain containing 8 opposite strand): involved in, ISO
- Rtcb (RNA 2',3'-cyclic phosphate and 5'-OH ligase): involved in, IEA; ISO

GO term: tRNA exon ligation
An RNA exon ligation process that rejoins two exons of a pre-tRNA which has had the intron removed.
Identifier: GO:0000968
Parent terms: is a RNA exon ligation; part of tRNA splicing, via endonucleolytic cleavage and ligation
